GO term: spermidine synthase activity
Species: Pseudomonas aeruginosa PAO1
Database: Gene Ontology annotations
Description: Catalysis of the reaction: S-adenosylmethioninamine + putrescine = 5'-methylthioadenosine + spermidine.
Identifier: GO:0004766
Parent terms: is a transferase activity, transferring alkyl or aryl (other than methyl) groups
Aspect: molecular function
Evidence codes: IBA biological aspect of ancestor; IEA electronic annotation

Genes annotated directly (2):
- PA4774 (hypothetical protein): enables, IEA
- speE (polyamine aminopropyltransferase): enables, IEA; IBA
